Organism: Bos taurus
Source: Gene Ontology annotations
Aspect: biological process
Evidence codes: IEA electronic annotation; ISS sequence or structural similarity

Genes annotated directly (2):
- SEC61A1 (SEC61 translocon subunit alpha 1): involved in, ISS
- TRAM1 (translocation associated membrane protein 1): involved in, ISS; IEA

Further genes annotated to more specific terms (45):
- TRAM2 (translocation associated membrane protein 2)
- Bos taurus (cattle) Metazoan signal recognition particle RNA (ENSBTAG00000047359.3)
- Bos taurus (cattle) Metazoan signal recognition particle RNA (ENSBTAG00000047242.2)
- Bos taurus (cattle) Metazoan signal recognition particle RNA (ENSBTAG00000060927.1)
- SSR3 (signal sequence receptor subunit 3)
- TRAM1L1 (translocation associated membrane protein 1 like 1)
- Bos taurus (cattle) Metazoan signal recognition particle RNA (ENSBTAG00000066728.1)
- SEC63 (SEC63 homolog, protein translocation regulator)
- Bos taurus (cattle) Metazoan signal recognition particle RNA (ENSBTAG00000045977.3)
- SRP9 (signal recognition particle 9)
- Bos taurus (cattle) Metazoan signal recognition particle RNA (ENSBTAG00000047140.2)
- Bos taurus (cattle) Metazoan signal recognition particle RNA (ENSBTAG00000048103.3)
- Bos taurus (cattle) Metazoan signal recognition particle RNA (ENSBTAG00000045781.3)
- Bos taurus (cattle) Metazoan signal recognition particle RNA (ENSBTAG00000066315.1)
- Bos taurus (cattle) Metazoan signal recognition particle RNA (ENSBTAG00000045781.2)
- Bos taurus (cattle) Metazoan signal recognition particle RNA (ENSBTAG00000046487.3)
- Bos taurus (cattle) Metazoan signal recognition particle RNA (ENSBTAG00000045977.2)
- Bos taurus (cattle) Metazoan signal recognition particle RNA (ENSBTAG00000049700.2)
- Bos taurus (cattle) Metazoan signal recognition particle RNA (ENSBTAG00000046896.3)
- Bos taurus (cattle) Metazoan signal recognition particle RNA (ENSBTAG00000047947.2, ENSBTAG00000061067.1)
- Bos taurus (cattle) Metazoan signal recognition particle RNA (ENSBTAG00000047789.2)
- Bos taurus (cattle) Metazoan signal recognition particle RNA (ENSBTAG00000046622.2)
- SRP72 (signal recognition particle 72)
- Bos taurus (cattle) Metazoan signal recognition particle RNA (ENSBTAG00000048139.2)
- Bos taurus (cattle) Metazoan signal recognition particle RNA (ENSBTAG00000048103.2)
- Bos taurus (cattle) Metazoan signal recognition particle RNA (ENSBTAG00000046487.2)
- Bos taurus (cattle) Metazoan signal recognition particle RNA (ENSBTAG00000047006.2)
- Bos taurus (cattle) Metazoan signal recognition particle RNA (ENSBTAG00000049551.2)
- Bos taurus (cattle) Metazoan signal recognition particle RNA (ENSBTAG00000047359.2)
- SRPRA (SRP receptor subunit alpha)
- Bos taurus (cattle) Metazoan signal recognition particle RNA (ENSBTAG00000057517.1)
- Bos taurus (cattle) Metazoan signal recognition particle RNA (ENSBTAG00000046896.2)
- Bos taurus (cattle) Metazoan signal recognition particle RNA (ENSBTAG00000048346.2)
- Bos taurus (cattle) Metazoan signal recognition particle RNA (ENSBTAG00000060715.1)
- Bos taurus (cattle) Metazoan signal recognition particle RNA (ENSBTAG00000065851.1)
- SEC61A2 (SEC61 translocon subunit alpha 2)
- Bos taurus (cattle) Metazoan signal recognition particle RNA (ENSBTAG00000048139.3)
- Bos taurus (cattle) Metazoan signal recognition particle RNA (ENSBTAG00000049551.1)
- Bos taurus (cattle) Metazoan signal recognition particle RNA (ENSBTAG00000049700.1)
- SRP54 (signal recognition particle 54)
- Bos taurus (cattle) Metazoan signal recognition particle RNA (ENSBTAG00000048346.1)
- SRP14 (signal recognition particle 14)
- SRP68 (signal recognition particle 68)
- SRP19 (signal recognition particle 19)
- RN7SL1 (RNA, 7SL, cytoplasmic 1)

GO term: cotranslational protein targeting to membrane
The targeting of proteins to a membrane that occurs during translation. The transport of most secretory proteins, particularly those with more than 100 amino acids, into the endoplasmic reticulum lumen occurs in this manner, as does the import of some proteins into mitochondria.
Identifier: GO:0006613
Synonyms: cotranslational membrane targeting; cotranslational protein membrane targeting; cotranslational protein-membrane targeting
Parent terms: is a protein targeting to membrane
Child terms with annotated genes: SRP-dependent cotranslational protein targeting to membrane (47)
